# PMC9301135-DataSheet1.xlsx-up Genes After TF pertrubation-Unnamed 1

Organism: Homo sapiens
Source: Enrichr library Rummagene signatures
Set type: gene sets mined from supplementary tables of open-access papers
Resource: https://rummagene.com/

Labelled up (296):
IL12RB2, IGFBP5, BLCAP, MOSPD1, ACSM5, STOML2, PCDHAC1, OSBPL11, KRTAP4-3, TOMM40, AREG, BCAT1, GRID1, DHX57, PRSS54, SPAG17, SELE, FCER1A, RNF24, SNX32, HADH, PCK1, PACS2, CEP295NL, SCP2D1,
RNPEPL1, PPL, VGF, LRRC52, CAMK1G, COQ5, TOR2A, RGS12, DMBT1, SLC25A40, PAGR1, DNAJC4, TNR, TAS2R4, ADTRP, H3C14, FOXC2, LEPR, PRDM6, BST1, SERPINA7, ZZZ3, IRGC, RANBP3L, MAP1S,
CELF4, MKX, IDO1, RRAS2, EXOC3, CCL11, ACSL5, RPRML, C1QTNF6, NOTCH2, NOX4, ARL14, DBR1, KRTAP4-11, LPGAT1, TACR1, VRTN, IL5RA, LHFPL5, DDB1, ADNP2, CORO1B, CFHR2, CDH15, DPYD,
ISX, POM121L2, ADCY10, GPR15, EPHB4, TUBB1, LRRC66, DPY30, IFNG, RCCD1, RPL17, SRPRB, ADIPOQ, GPAA1, NAALADL2, KLK6, CRP, FAM3D, LGMN, TIFA, PNMA5, DECR2, CYP4X1, FURIN, UPB1,
GPRC5C, C2CD4C, RPL26, CHPF, DHRSX, PLEKHA8P1, ADGRG6, FDX1, NUTM1, CCK, FTSJ3, GSG1, FKBP5, POSTN, DCAF11, ASXL1, ADAP1, TSGA13, KCNK2, PTGDR, HSPA12B, FHL5, EFCAB11, ATOH1, PLCL2,
AP1M2, DENND2D, GPRC5A, LSM10, FOXJ1, NXPE3, LRIG2, MAS1, TBC1D1, ARID1A, HAO1, CGAS, PYCR2, ANKRD31, UCN3, ZNF652, POPDC2, NRL, TLN1, HMX3, ZNF7, ARHGEF28, UBXN1, NXPH1, ZMYM4,
HCAR1, CFHR1, CCDC66, ARF4, PLPP5, GMFG, SLC52A3, ZDBF2, PBXIP1, PIH1D2, EMC3, NAA60, IL1A, TET1, ASGR2, GIPC2, APEX1, RIIAD1, KIAA1191, AKR1B10, ADGB, BEND5, MTA1, NEK8, XCL1,
GPR143, REXO4, LRGUK, TINAG, IQCF5, SFRP4, LTBP2, SLC26A2, SYT14, CLDN23, LEPROTL1, SPINK4, RNF152, CCDC159, SRPX2, H3C13, TJAP1, SHISA3, NEUROG1, PDF, CYB5R5, AKAP1, CHGA, LEFTY2, PSMB11,
PTK7, IFT46, KRTAP4-5, AKR1B15, DRC1, GCKR, IGFALS, DOK5, FECH, NFKBIL1, ZBTB24, FAM131B, SLC15A1, OCIAD2, ATG101, MYH8, TMEM178A, PCDH1, ACTR1B, STMN2, DUOX1, CCIN, LMAN2, DNAJC24, PRPF40B,
BTG4, CD81, LGALS3, CLDN8, SPAG8, AIMP2, EVI2B, TCEAL7, RNF169, KAT2B, NOP16, RHOBTB1, EMILIN2, ZDHHC13, L3MBTL2, TP53RK, LRRC26, PDCD1, PRG3, HKDC1, TEX26, SCGN, AIF1, H3C15, RNF113A,
FETUB, XCL2, ADORA3, EPX, TMED3, HRH2, SVIL, AURKC, PLEKHA8, SLC22A16, RBM12B, OLIG2, RPL26L1, CDH7, CCNK, KIAA0319L, CCDC25, CERS3, SOX9, MCUB, GNG8, CNIH1, ADCY2, PTH2R, GCSAM,
TMEM26, DMKN, CCL13, NAAA, EFCAB3, ZMYM5, ZNF25, EIF2AK3, HEPH, UMPS, CDIP1, FAM81B, CPS1, CCL8, MS4A2, PPM1J, CLEC1B, C1QTNF2, CPE, GAD2, MPPED1

Study: PMC9301135
